Human papillomavirus type 57c E6 (gene: E6)
Homo sapiens, Enrichr library Virus-Host PPI P-HIPSTer 2020

Set type: human proteins that interact, or are predicted to interact, with a virus or viral protein
Resource: http://phipster.org/

Genes (10):
- ARHGEF4 (Rho guanine nucleotide exchange factor 4)
- BAG3 (BAG cochaperone 3)
- CDK2 (cyclin dependent kinase 2)
- GRB2 (growth factor receptor bound protein 2)
- RB1 (RB transcriptional corepressor 1)
- RBL1 (RB transcriptional corepressor like 1)
- RBL2 (RB transcriptional corepressor like 2)
- SRC (SRC proto-oncogene, non-receptor tyrosine kinase)
- STAT1 (signal transducer and activator of transcription 1)
- STAT3 (signal transducer and activator of transcription 3)
